# autoinflammation, antibody deficiency, and immune dysregulation syndrome

Organism: Xenopus laevis
Source: Alliance of Genome Resources disease annotations
Evidence codes: IEA electronic annotation

An autoimmune disease characterized by recurrent blistering skin lesions with a dense inflammatory infiltrate and variable involvement of other tissues, including joints, the eye, and the gastrointestinal tract that has material basis in heterozygous mutation in the PLCG2 gene on chromosome 16q23.

Associated genes (1):
- plcg2.L (phospholipase C gamma 2 L homeolog): implicated via orthology, IEA based on PLCG2 (Hsa)

Identifier: DOID:0070615
Synonyms: APLAID; autoinflammation and PLCG2-associated antibody deficiency and immune dysregulation; AUTOINFLAMMATION, ANTIBODY DEFICIENCY, AND IMMUNE DYSREGULATION; autoinflammation, antibody deficiency, and immune dysregulation, PLCG2-associated; AUTOINFLAMMATION-PLCG2-ASSOCIATED ANTIBODY DEFICIENCY-IMMUNE DYSREGULATION
Parent terms: is a autosomal dominant disease; is a primary immunodeficiency disease; is a Hereditary Autoinflammatory Diseases
